microRNA set: digestive tract morphogenesis (GO:0048546)
Species: Homo sapiens
Database: miEAA, GO Annotations indirect mature

microRNAs (19):
- hsa-let-7b-5p
- hsa-miR-125b-5p
- hsa-miR-133b
- hsa-miR-192-5p
- hsa-miR-197-3p
- hsa-miR-202-3p
- hsa-miR-215-5p
- hsa-miR-3191-5p
- hsa-miR-324-5p
- hsa-miR-326
- hsa-miR-330-5p
- hsa-miR-335-5p
- hsa-miR-342-3p
- hsa-miR-377-3p
- hsa-miR-518c-5p
- hsa-miR-603
- hsa-miR-6764-3p
- hsa-miR-6824-3p
- hsa-miR-8485
